WikiPathways 2018
Organism: Saccharomyces cerevisiae
Source: YeastEnrichr
Each entry lists genes taking part in a curated pathway.

CDD1, URH1, YNK1, FCY1, URK1, FUR1 (Salvage Pathways of Pyrimidine Ribonucleotides WP95)
